Set: BL1865 (FHL2)
Species: Homo sapiens
Database: Harmonizome dataset NURSA Protein Complexes
Set type: protein complex
Association: protein-protein complex associations by identification of protein in complex recovered using IP-MS
Measurement: protein complex by immuno-precipitation followed by mass spectrometry

Genes (127):
ACTB, ACTG1, ACTG2, AFAP1, AIMP2, ANXA1, AP2B1, ATE1, CCT3, CCT4, CCT5, CCT6A, CCT7, CCT8, CDH18, CLASP2, CLTC, CNOT7, CPD, CSE1L, CUL4A, DARS1, DCD, DDB1, DDX19A,
DDX46, DIAPH1, DNM1L, DSG1, EEF1A1, EEF1A2, EEF1B2, EEF1D, EIF2S1, EIF3CL, EIF4A2, EIF4A3, EPRS1, EXOSC10, FADD, FLNA, GTF2I, HDAC1, HMGXB3, HNRNPK, HNRNPR, HNRNPU, HSP90AA1, HSP90AB1, HSPA1B,
HSPA1L, HSPA2, HSPA5, HSPA6, HSPA8, HSPB1, IARS1, IGFBP3, IPO5, KARS1, KIF23, KIFC1, KPNA2, LARS1, LMNA, LRP1B, LYZ, MARS1, MATR3, MOB1A, MTFR1L, MYH9, NDRG1, NELFB, NELFCD,
NRG1, NUCLEOLIN, NUDT5, NUP107, NUP155, PARP1, PCBP1, PCBP2, PCMT1, PDE9A, PDS5A, PDXDC1, PFKP, PFN1, PLEC, PLOD3, PPP6R2, PRDX1, PRDX2, RAB5B, RAB5C, RACGAP1, RARS1, RBBP4, RNF14,
RPL22, RPLP0, RPLP2, RPRD2, RPS19BP1, RPS3, SAR1A, SCAPER, SFPQ, SLX9, SMARCC1, SMG6, SPTAN1, TAF9, TARDBP, TRIM28, TRIP13, TUBA1C, TUBA3E, TUBB, TUBB2A, TUBB4B, TUBB6, USF3, VIM,
XPO4, YBX1
